Organism: Homo sapiens
Source: Human Phenotype Ontology gene annotations

Genes with this phenotype in their diseases (9):
- COG4 (component of oligomeric golgi complex 4): microcephalic osteodysplastic dysplasia, Saul-Wilson type (OMIM:618150, 5/13)
- GDF5 (growth differentiation factor 5): brachydactyly type C (OMIM:113100)
- GJA1 (gap junction protein alpha 1): Oculodentodigital dysplasia (ORPHA:2710, occasional)
- IDH1 (isocitrate dehydrogenase (NADP(+)) 1): Ollier disease (ORPHA:296, occasional)
- IDH2 (isocitrate dehydrogenase (NADP(+)) 2): Ollier disease (ORPHA:296, occasional)
- NIN (ninein): Seckel syndrome 7 (OMIM:614851, 2/2); Microcephalic primordial dwarfism, Dauber type (ORPHA:319675, frequent)
- PTH1R (parathyroid hormone 1 receptor): Ollier disease (ORPHA:296, occasional)
- SHOX (SHOX homeobox): Léri-Weill dyschondrosteosis (ORPHA:240, very frequent); Langer mesomelic dysplasia (OMIM:249700, 1/1); SHOX-related short stature (ORPHA:314795, very frequent); 2 more
- ZMYM3 (zinc finger MYM-type containing 3): intellectual developmental disorder, X-linked 112 (OMIM:301111, 1/1)

Phenotype: Madelung deformity
An anomaly related to partial closure, or failure of development of the ulnar side of the distal radial growth plate, which results in an arrest of epiphyseal growth of the medial and volar portions of the distal radius. This leads to shortening of the radius and relative overgrowth of the ulna.
Identifier: HP:0003067
Synonyms: Madelung wrist deformity
Parent terms: is a Abnormal wrist morphology
